L3MBTL3 (L3MBTL histone methyl-lysine binding protein 3)
Homo sapiens, ChEA3 tissue library, innate immunity

Content: genes co-expressed with the factor in samples of this tissue

Co-expressed genes (299):
ZDHHC17, DCK, TCF4, RANBP6, FCHSD2, CD2AP, PLCXD2, BTAF1, CCDC186, DHTKD1, TRIM44, INPP4A, RGS7, OFD1, KCNK10, ANKIB1, ZNF22, STRBP, ATXN7L3B, GRAMD1B, GPATCH11, MDN1, EEF1A1, WDR49, RABGAP1L,
SENP6, KCNK1, MAP1A, CUX2, SLC15A4, FRYL, MTMR1, CHML, ARID1B, ZBTB33, SLC9C2, SMARCAD1, LANCL1, SMARCE1, SP4, BCLAF1, COL24A1, LIG3, MRPS31P5, SEL1L3, CSDE1, NGLY1, ARHGAP42, MAN1A2, CFAP97,
GTF2I, SUDS3, SMARCA2, RPS24P17, XPO1, DOP1A, AJAP1, TMED8, XRCC5, CELF2, CUL4B, MMRN1, SRBD1, ITM2C, DMTF1, PTPRS, AC018634.9, CASP8AP2, LRBA, CILK1, FHIP1A, SLC12A3, SUB1, ATP8A1, TARBP1,
BBX, IL18R1, ALMS1, SSX2IP, TASOR, IRF8, CCDC50, EIF4ENIF1, PATZ1, DDX5, PLAC8, WDR48, MOB1B, PHC3, NR2C2, MRPS31P4, PHEX, BDP1, TPR, CHD8, TOPBP1, HNRNPA1L2, CLEC4C, SMC6, EPHB1,
LZTFL1, MTNAP1, EIF4B, WDR41, ATP8B2, CIB2, FUBP1, TTC17, ALKBH8, NSD1, UPF2, SECISBP2, HNRNPA1, SYCP2L, BCL7A, PTP4A2, SET, VASH2, DIPK2A, ADD3, FLNB, ZMYM4, EPB41, N4BP2, APPL1,
HEATR5B, KDM3B, GRSF1, DDX17, HNRNPR, SIDT1, ANP32A, SUPT16H, ZNF852, ERLN, UGCG, AC026348.1, CAND1, GSTCD, TBCEL, AFF3, CCDC146, CCDC14, HNRNPU, ZNF484, PAIP1, DLG1, MYO9A, SMARCC1, BSPRY,
SRSF8, CARD11, LRRCC1, ZNF253, RP11-100G15.10, CPLANE1, ZBTB18, ASAH2, POLB, HRNR, CCP110, PCMTD2, PARG, MED13L, RFC1, ZFP91, SMC5, OTUD6B, ARHGAP5, MBTD1, CYP2C8, TLR7, TIA1, MTREX, HBS1L,
SETBP1, AKAP9, PDCD4, CEP128, IREB2, MAPK8, ODC1, ZBTB44, DDX6, PCMTD1, YPEL1, PAG1, SRSF10, SETD2, ITCH, CEP290, TRMT11, RUNX2, S100PBP, RIMS3, ICE2, MLLT10, ZNF705EP, VIRMA, ZNF254,
CSNK2A1, CAPRIN1, CERS6, USP24, TBL1XR1, PAIP2B, TTC14, C12orf75, PDS5A, SDK2, ADD1, POLR2B, SMARCA5, AC008984.6, DENND5B, ANGEL2, DMD, AZIN1, KCTD19, TUT4, PCNT, ODF2, PEX1, HIPK1, OR13E1P,
RBMX, ZSCAN29, DPY19L4, ZNF154, TTBK2, IQCB1, ZFP90, JRKL, SLC38A1, MATR3, SMPD3, PRKAR2B, ZNF558, JCHAIN, TDRD1, PDS5B, E2F5, ZNF260, BEND6, SPATS2, TARS1, ATAD2B, SUPT3H, SLC12A2, ZNF512B,
TRDMT1, CCDC102A, ZNF146, DDX50, VIPR2, MSL2, HAUS6, NUCKS1, LDC1P, ENTPD4, RPL6, PDXP, GRIN1, RPRD1A, IFT70B, SCAMP5, ARHGAP19, NONO, CEP120, CTCF, MAP2K6, KCNH8, CEP57, CEP97, CCNB1IP1,
ZNF148, NIN, CHD9, CA8, DCAF17, OVOS2P, TMX3, TCF3, TAF1, LDLRAD4, DROSHA, PCNX4, SF3B1, HOXB2, ZHX1, SPICE1, PLXNA4, PPP4R3B, HLTF, WDFY2, ERCC6L2, CSNK1G3, GLT8D1, SCT
